Organism: Homo sapiens
Source: Enrichr library DisGeNET
Set type: genes associated with a disease
Resource: https://www.disgenet.org

Genes (34):
TP53, CNTN2, TNFSF4, MMP2, ATF7IP, CCL2, LRP1, PTPRA, MVP, THBS1, CDKN2A, CD40LG, TXN, LGALS1, TRBV20OR9-2, IL6, PDLIM2, CD3G, TNF, IL10, CAPN2, ITGB1, HLA-C, MMP9, TNFRSF4,
BAD, ABCB1, IL2, RPSA, LAT, IRF4, AKT1, TNFRSF11B, TBC1D9

Set: HTLV-I Infections
